# PMC5805998 F3

Organism: Homo sapiens
Source: Enrichr library PFOCR Pathways 2023
Set type: genes read from a pathway figure of a published paper
Resource: https://pfocr.wikipathways.org/

Genes (15):
- CD14 (CD14 molecule)
- CCL2 (C-C motif chemokine ligand 2)
- CCL4 (C-C motif chemokine ligand 4)
- MAPK6 (mitogen-activated protein kinase 6)
- KLF4 (KLF transcription factor 4)
- SPI1 (Spi-1 proto-oncogene)
- SNCA (synuclein alpha)
- RELA (RELA proto-oncogene, NF-kB subunit)
- PTGS2 (prostaglandin-endoperoxide synthase 2)
- CCL12
- ITGAX (integrin subunit alpha X)
- TLR2 (toll like receptor 2)
- GATM (glycine amidinotransferase)
- RALA (RAS like proto-oncogene A)
- JUN (Jun proto-oncogene, AP-1 transcription factor subunit)

Study: PMC5805998
